# ZBTB44

Organism: Homo sapiens
Source: miEAA, miRTarBase mature

microRNAs (54):
hsa-miR-5692c, hsa-miR-5007-3p, hsa-miR-5692b, hsa-miR-508-5p, hsa-miR-1290, hsa-miR-4708-5p, hsa-miR-500b-5p, hsa-miR-652-3p, hsa-miR-362-5p, hsa-miR-664a-3p, hsa-miR-5692a, hsa-miR-5189-5p, hsa-miR-185-5p, hsa-miR-4524a-5p, hsa-miR-4287, hsa-miR-5586-3p, hsa-miR-661, hsa-miR-503-5p, hsa-miR-6720-5p, hsa-miR-873-5p, hsa-miR-4699-5p, hsa-miR-6860, hsa-miR-3187-5p, hsa-miR-196a-3p, hsa-miR-939-3p,
hsa-miR-3159, hsa-miR-3150b-3p, hsa-miR-4784, hsa-miR-7106-3p, hsa-miR-6512-3p, hsa-miR-4306, hsa-miR-6165, hsa-miR-4797-5p, hsa-miR-143-3p, hsa-miR-374b-3p, hsa-miR-501-5p, hsa-miR-4644, hsa-miR-6849-3p, hsa-miR-4770, hsa-miR-5088-5p, hsa-miR-612, hsa-miR-4422, hsa-miR-1285-3p, hsa-miR-4685-3p, hsa-miR-922, hsa-miR-766-3p, hsa-miR-1279, hsa-miR-6074, hsa-miR-3145-5p, hsa-miR-646,
hsa-miR-6835-3p, hsa-miR-6088, hsa-miR-759, hsa-miR-4524b-5p
